Gene set: PMC3527296-1742-2094-9-141-S1.pdf-11-MAFB MAFB
Species: Homo sapiens
Database: Enrichr library Rummagene transcription factors
Study: PMC3527296
Set type: gene sets mined from supplementary tables of open-access papers
Resource: https://rummagene.com/

Genes (25):
MAN2B1 MANF MAPK3 MAPRE2 MEST METRNL METTL2A METTL2B MMP12 MMP27 MPEG1 MPZL2 MRC1 MRS2 MS4A7 MS4A8 MSI1 MTERF1 MTHFS MVD MX1 MX2 MYO1F NAA38 NAGPA
